Set: E6201
Species: Homo sapiens
Database: Harmonizome dataset DGIdb Drug Targets 2026
Link: https://dgidb.org/results?searchType=drug&searchTerms=E6201
Set type: drug
Association: protein-drug associations by data aggregation and curation
Measurement: association by data aggregation

Genes (7):
- MAP3K1 (mitogen-activated protein kinase kinase kinase 1)
- MAP2K1 (mitogen-activated protein kinase kinase 1)
- HRAS (HRas proto-oncogene, GTPase)
- BRAF (B-Raf proto-oncogene, serine/threonine kinase)
- NRAS (NRAS proto-oncogene, GTPase)
- PTEN (phosphatase and tensin homolog)
- FLT3 (fms related receptor tyrosine kinase 3)
